Gene list: Group B strep disease in newborns
Species: Homo sapiens
Database: Enrichr library Rare Diseases GeneRIF ARCHS4 Predictions
Set type: genes associated with a disease
Resource: https://www.ncbi.nlm.nih.gov/gene/about-generif

Genes (200):
ABCA7, ABHD17A, ABTB1, ACSL5, ADAM8, ADGRE5, ADGRG3, AKNA, ALOX12B, ALOX5, ANPEP, ANXA11, AP5B1, APBB1IP, APOBR, ARAP1, ARHGAP27, ARHGAP30, ARHGAP4, ARHGAP45, ARHGAP9, ARHGEF1, ARHGEF18, ARRB2, ATP2A3,
BCL3, BPI, BTNL3, BTNL8, CCDC88B, CCL15-CCL14, CCL25, CD4, CDC42EP5, CDHR5, CEACAM3, CFP, CLCA1, CORO1A, CORO7, COTL1, CSF2, CSK, CTDSP1, CYBA, CYTH1, DEFA1, DEFA1B, DEFA3, DEFA4,
DEFA5, DEFA6, DEFB4B, DGAT1, DMBT1, DNM2, DOK3, EFHD2, EHBP1L1, ELF4, EML3, FBRS, FCGRT, FGR, FMNL1, FURIN, GAK, GMIP, GNAI2, GNB2, GPSM3, GRK2, GRK6, GRN, HCK,
HCLS1, HK3, HLA-A, HLA-B, HLA-C, HLA-E, IGHA1, IL17RA, IL36G, IL36RN, IL4R, ITGAM, KLF13, LAPTM5, LASP1, LGALS9, LILRB3, LRCH4, LRP10, LRRC25, LSP1, LTF, MAN2B1, MAP3K11, MAPKAPK2,
MGAM, MGAT1, MINK1, MMP8, MOB3A, MOGAT2, MVP, MYO1A, MYO1F, MYO9B, NADK, NBEAL2, NCF1, NCF1B, NCF1C, NCF4, NFAM1, NLRC5, NUCB1, OGFR, OLFM4, OSCAR, PADI4, PARP10, PGLYRP1,
PGLYRP3, PI3, PIK3CD, PLBD1, PLCB2, PLEKHO2, PNPLA6, PPM1M, PPP1R18, PPP6R1, PRKCD, PTPN6, R3HDM4, RAC2, RARA, RASAL3, RASSF5, REG3A, RETN, RHOG, RIN3, RNF166, RPS6KA1, RXRA, S100A7,
S100A7A, S100A8, SBNO2, SBSN, SCAMP2, SECTM1, SERPINB4, SH3BP1, SHKBP1, SIGLEC5, SIPA1, SMAP2, SPI1, SPINK4, SPRR1A, SPRR1B, SPRR2A, SPRR2B, SPRR2E, SPRR2F, SPRR2G, STAT6, STK40, STXBP2, SUN2,
TAP1, TBC1D2B, TCIRG1, TEP1, THEMIS2, TLN1, TMBIM1, TMC6, TMEM127, TNFRSF14, TNFRSF1A, TNFRSF1B, TRAPPC14, TYK2, TYMP, UBALD2, UNC13D, USF2, VASP, VSIR, WAS, WIPF1, ZDHHC18, ZNF865, ZYX
